Organism: Homo sapiens
Source: Alliance of Genome Resources disease annotations
Evidence codes: IAGP association of genotype and phenotype

Associated genes (1):
- PLN (phospholamban): implicated, IAGP

Disease: hypertrophic cardiomyopathy 18
A familial hypertrophic cardiomyopathy that has material basis in heterozygous mutation in the gene encoding phospholamban (PLN) on chromosome 6q22.1.
Identifier: DOID:0110324
Synonyms: cardiomyopathy familial hypertrophic 18; CMH18
Parent terms: is a familial hypertrophic cardiomyopathy
